Organism: Homo sapiens
Source: DSigDB
Evidence: Therapeutic Target Database

Inhibitor (6):
FYN, KDR, LCK, MAP3K10, MAP3K9, NTRK1

Compound: CEP-5104
